X-linked spermatogenic failure 4
Danio rerio, Alliance of Genome Resources disease annotations

A spermatogenic failure characterized by azoospermia or oligoasthenoteratozoospermia that has material basis in hemizygous mutation in the GCNA gene on chromosome Xq13.1.

Identifier: DOID:0070595
Synonyms: SPGFX4
Parent terms: is a X-linked monogenic disease; is a spermatogenic failure
Evidence codes: IEA electronic annotation

Associated genes (1):
- gcna (germ cell nuclear acidic peptidase): implicated via orthology, IEA based on GCNA (Hsa)
